# MATK (megakaryocyte-associated tyrosine kinase)

Organism: Homo sapiens
Source: KEA3, mentha library
Content: binding partners from mentha

Interacting proteins (20):
- AR (androgen receptor)
- BRCA1 (BRCA1 DNA repair associated)
- CACNA1A (calcium voltage-gated channel subunit alpha1 A)
- CD36 (CD36 molecule (CD36 blood group))
- CDC37 (cell division cycle 37, HSP90 cochaperone)
- CSK (C-terminal Src kinase)
- ERBB2 (erb-b2 receptor tyrosine kinase 2)
- EWSR1 (EWS RNA binding protein 1)
- FRS3 (fibroblast growth factor receptor substrate 3)
- HSP90AA1 (heat shock protein 90 alpha family class A member 1)
- HSP90AB1 (heat shock protein 90 alpha family class B member 1)
- KIT (KIT proto-oncogene, receptor tyrosine kinase)
- LRRK1 (leucine rich repeat kinase 1)
- LRRK2 (leucine rich repeat kinase 2)
- MET (MET proto-oncogene, receptor tyrosine kinase)
- NTRK1 (neurotrophic receptor tyrosine kinase 1)
- PTK2B (protein tyrosine kinase 2 beta)
- PXN (paxillin)
- SMURF1 (SMAD specific E3 ubiquitin protein ligase 1)
- SRC (SRC proto-oncogene, non-receptor tyrosine kinase)
